Organism: Homo sapiens
Source: Gene Ontology annotations
Aspect: biological process
Evidence codes: IDA direct assay; IEA electronic annotation; ISS sequence or structural similarity; NAS non-traceable author statement

Genes annotated directly (46):
- ESRRB (estrogen related receptor beta): involved in, ISS
- NCOA3 (nuclear receptor coactivator 3): involved in, ISS
- ING2 (inhibitor of growth family member 2): involved in, NAS PMID:28554894
- DPF2 (double PHD fingers 2): involved in, NAS PMID:19279220
- ACTL6A (actin like 6A): involved in, NAS PMID:19279220; NAS PMID:30510198
- ARID4A (AT-rich interaction domain 4A): involved in, NAS PMID:28554894
- ZNF322 (zinc finger protein 322): involved in, IEA
- ACTL6B (actin like 6B): involved in, NAS PMID:30510198
- SMARCA4 (SWI/SNF related BAF chromatin remodeling complex subunit ATPase 4): involved in, NAS PMID:19279220; NAS PMID:30510198
- ACTB (actin beta): involved in, NAS PMID:19279220; NAS PMID:30510198
- ARID4B (AT-rich interaction domain 4B): involved in, NAS PMID:28554894
- BCL7B (BAF chromatin remodeling complex subunit BCL7B): involved in, NAS PMID:19279220; NAS PMID:30510198
- BCL7C (BAF chromatin remodeling complex subunit BCL7C): involved in, NAS PMID:19279220; NAS PMID:30510198
- SMARCB1 (SWI/SNF related BAF chromatin remodeling complex subunit B1): involved in, NAS PMID:19279220
- SAP30 (Sin3A associated protein 30): involved in, NAS PMID:28554894
- SINHCAF (SIN3-HDAC complex associated factor): involved in, NAS PMID:28554894
- RBBP4 (RB binding protein 4, chromatin remodeling factor): involved in, NAS PMID:28554894
- BRMS1 (BRMS1 transcriptional repressor and anoikis regulator): involved in, NAS PMID:28554894
- RBBP7 (RB binding protein 7, chromatin remodeling factor): involved in, NAS PMID:28554894
- SAP130 (Sin3A associated protein 130): involved in, NAS PMID:28554894
- BCL7A (BAF chromatin remodeling complex subunit BCL7A): involved in, NAS PMID:19279220; NAS PMID:30510198
- SAP30L (SAP30 like): involved in, NAS PMID:28554894
- REST (RE1 silencing transcription factor): involved in, IDA PMID:21258371
- SMARCE1 (SWI/SNF related BAF chromatin remodeling complex subunit E1): involved in, NAS PMID:19279220
- SS18 (SS18 subunit of BAF chromatin remodeling complex): involved in, NAS PMID:30510198
- BICRA (BRD4 interacting chromatin remodeling complex associated protein): involved in, NAS PMID:30510198
- SIN3A (SIN3 transcription regulator family member A): involved in, NAS PMID:28554894
- BRMS1L (BRMS1 like transcriptional repressor): involved in, NAS PMID:28554894
- TET1 (tet methylcytosine dioxygenase 1): involved in, NAS PMID:28554894
- HDAC2 (histone deacetylase 2): involved in, NAS PMID:28554894
- PRDM14 (PR/SET domain 14): involved in, IEA
- OGT (O-linked N-acetylglucosamine (GlcNAc) transferase): involved in, NAS PMID:28554894
- BICRAL (BICRA like chromatin remodeling complex associated protein): involved in, NAS PMID:30510198
- SIRT6 (sirtuin 6): involved in, IDA PMID:27912097
- DSG2 (desmoglein 2): involved in, ISS; IEA
- SMARCA2 (SWI/SNF related BAF chromatin remodeling complex subunit ATPase 2): involved in, NAS PMID:30510198
- LNCPRESS1 (lncRNA p53 regulated and ESC associated 1): involved in, IDA PMID:27912097
- BCLAF3 (BCLAF1 and THRAP3 family member 3): involved in, IEA
- SMARCD1 (SWI/SNF related BAF chromatin remodeling complex subunit D1): involved in, NAS PMID:19279220; NAS PMID:30510198
- PHF10 (PHD finger protein 10): involved in, NAS PMID:19279220
- HDAC1 (histone deacetylase 1): involved in, NAS PMID:28554894
- SUDS3 (SIN3A corepressor complex component SDS3): involved in, NAS PMID:28554894
- ING1 (inhibitor of growth family member 1): involved in, NAS PMID:28554894
- SMARCC1 (SWI/SNF related BAF chromatin remodeling complex subunit C1): involved in, NAS PMID:19279220; NAS PMID:30510198
- ARID1A (AT-rich interaction domain 1A): involved in, NAS PMID:19279220
- BRD9 (bromodomain containing 9): involved in, NAS PMID:30510198

Complexes and other annotated entities (10):
- Embryonic stem cell-specific SWI/SNF ATP-dependent chromatin remodeling complex: involved in, NAS PMID:19279220
- GBAF (SWI/SNF) ATP-dependent chromatin remodeling complex, ACTL6A-BICRA-SMARCA2 variant: involved in, NAS PMID:30510198
- GBAF (SWI/SNF) ATP-dependent chromatin remodeling complex, ACTL6A-BICRA-SMARCA4 variant: involved in, NAS PMID:30510198
- GBAF (SWI/SNF) ATP-dependent chromatin remodeling complex, ACTL6A-BICRAL-SMARCA2 variant: involved in, NAS PMID:30510198
- GBAF (SWI/SNF) ATP-dependent chromatin remodeling complex, ACTL6A-BICRAL-SMARCA4 variant: involved in, NAS PMID:30510198
- GBAF (SWI/SNF) ATP-dependent chromatin remodeling complex, ACTL6B-BICRA-SMARCA2 variant: involved in, NAS PMID:30510198
- GBAF (SWI/SNF) ATP-dependent chromatin remodeling complex, ACTL6B-BICRA-SMARCA4 variant: involved in, NAS PMID:30510198
- GBAF (SWI/SNF) ATP-dependent chromatin remodeling complex, ACTL6B-BICRAL-SMARCA2 variant: involved in, NAS PMID:30510198
- GBAF (SWI/SNF) ATP-dependent chromatin remodeling complex, ACTL6B-BICRAL-SMARCA4 variant: involved in, NAS PMID:30510198
- SIN3A histone deacetylase complex, ES cell-specific variant: involved in, NAS PMID:28554894

Further genes annotated to more specific terms (2):
- LBH (LBH regulator of Wnt signaling pathway)
- TP63 (tumor protein p63)

GO term: positive regulation of stem cell population maintenance
Any process that activates or increases the frequency, rate or extent of stem cell population maintenance.
Identifier: GO:1902459
Synonyms: up regulation of stem cell maintenance; up-regulation of stem cell maintenance; upregulation of stem cell maintenance
Parent terms: is a positive regulation of developmental process; is a positive regulation of multicellular organismal process; is a regulation of stem cell population maintenance
Regulates: positively regulates stem cell population maintenance
Child terms with annotated genes: positive regulation of somatic stem cell population maintenance (2)
